DGAT2 (Homo sapiens): relations recorded in MSigDB transcription factor motif sets

DGAT2 has its expression controlled by HNF1A; LEF1; TCF3.